Organism: Homo sapiens
Source: Harmonizome dataset HMDB Metabolites of Enzymes
Set type: metabolite
Association: protein-metabolite associations by manual literature curation
Measurement: association by literature curation

Genes (34):
- MOGAT2 (monoacylglycerol O-acyltransferase 2)
- P4HB (prolyl 4-hydroxylase subunit beta)
- LPL (lipoprotein lipase)
- SLC27A1 (solute carrier family 27 member 1)
- PNLIPRP1 (pancreatic lipase related protein 1)
- MOGAT1 (monoacylglycerol O-acyltransferase 1)
- APOA1 (apolipoprotein A1)
- APOA4 (apolipoprotein A4)
- MOGAT3 (monoacylglycerol O-acyltransferase 3)
- PNPLA4 (patatin like domain 4, phospholipase and triacylglycerol lipase)
- CPT1B (carnitine palmitoyltransferase 1B)
- LIPE (lipase E, hormone sensitive type)
- DGAT2 (diacylglycerol O-acyltransferase 2)
- DGAT1 (diacylglycerol O-acyltransferase 1)
- LIPF (lipase F, gastric type)
- MGLL (monoglyceride lipase)
- LIPG (lipase G, endothelial type)
- LIPA (lipase A, lysosomal acid type)
- PLB1 (phospholipase B1)
- APOA5 (apolipoprotein A5)
- PNLIPRP2 (pancreatic lipase related protein 2 (gene/pseudogene))
- MTTP (microsomal triglyceride transfer protein)
- APOE (apolipoprotein E)
- APOC3 (apolipoprotein C3)
- APOB (apolipoprotein B)
- CEL (carboxyl ester lipase)
- CPT2 (carnitine palmitoyltransferase 2)
- CD36 (CD36 molecule (CD36 blood group))
- CES1 (carboxylesterase 1)
- CPT1A (carnitine palmitoyltransferase 1A)
- CETP (cholesteryl ester transfer protein)
- LIPC (lipase C, hepatic type)
- PNLIP (pancreatic lipase)
- PNPLA3 (patatin like domain 3, 1-acylglycerol-3-phosphate O-acyltransferase)

Gene list: TG(20:1(11Z)/20:1(11Z)/22:5(4Z,7Z,10Z,13Z,16Z))
Link: http://www.hmdb.ca/metabolites/HMDB50520
